# chr13 37564051 37599083

Organism: Sus scrofa
Source: miEAA, miRBase Cluster precursor

microRNAs (2):
ssc-let-7g ssc-mir-135-1
